Organism: Homo sapiens
Source: Probes & Drugs

Targets (11):
- CYP1A2 (cytochrome P450 family 1 subfamily A member 2): biochemical pActivity 5.4
- CYP2C9 (cytochrome P450 family 2 subfamily C member 9): biochemical pActivity 4.4
- CYP3A4 (cytochrome P450 family 3 subfamily A member 4): biochemical pActivity 5.1
- L3MBTL1 (L3MBTL histone methyl-lysine binding protein 1): biochemical pActivity 4.04
- LEF: biochemical pActivity 4.5
- LMNA (lamin A/C): biochemical pActivity 8.46
- MAOA (monoamine oxidase A): inhibitor, modulator; biochemical pActivity 5.38
- MAOB (monoamine oxidase B): inhibitor; biochemical pActivity 4.34
- RORC (RAR related orphan receptor C): biochemical pActivity 4.45
- TP53 (tumor protein p53): biochemical pActivity 4.8
- TSHR (thyroid stimulating hormone receptor): biochemical pActivity 4.5

Compound: BIFEMELANE
